Organism: Rattus norvegicus
Source: miEAA, GO Annotations indirect mature

microRNAs (3):
- rno-miR-125b-5p
- rno-miR-124-3p
- rno-miR-34a-5p

microRNA set: semaphorin-plexin signaling pathway (GO:0071526)
